# isopentenyl diphosphate biosynthetic process, mevalonate pathway

Organism: Drosophila melanogaster
Source: Gene Ontology annotations
Aspect: biological process
Evidence codes: IBA biological aspect of ancestor; IEA electronic annotation

The chemical reactions and pathways resulting in the formation of isopentenyl diphosphate, via the intermediate mevalonate. This pathway converts acetate, in the form of acetyl-CoA, to isopentenyl diphosphate (IPP), the fundamental unit in isoprenoid biosynthesis, through a series of mevalonate intermediates.

Genes annotated directly (3):
- Pmvk (Phosphomevalonate kinase): involved in, IBA; IEA
- Mvd (Mevalonate diphosphate decarboxylase): involved in, IEA; IBA
- Mvk (Mevalonate kinase): involved in, IBA; IEA

Identifier: GO:0019287
Synonyms: Ac-MVA pathway; acetate-mevalonate pathway; isopentenyl diphosphate anabolism, mevalonate pathway; isopentenyl diphosphate biosynthetic process via mevalonate; isopentenyl diphosphate formation, mevalonate pathway; isopentenyl diphosphate synthesis, mevalonate pathway
Parent terms: is a acetyl-CoA metabolic process; is a isopentenyl diphosphate biosynthetic process
